BL7874 (RAPGEF6)
Homo sapiens, Harmonizome dataset NURSA Protein Complexes

Set type: protein complex
Association: protein-protein complex associations by identification of protein in complex recovered using IP-MS
Measurement: protein complex by immuno-precipitation followed by mass spectrometry

Genes (52):
TUBB4B, MAD1L1, DSP, HDAC2, GCN1, TUBA3E, TUBB6, YWHAG, LMNA, CCN2, ACTG1, TUBB2A, HSPA6, EEF1A2, JAKMIP2, SAMD4B, HSP90AA1, TUBB, DDX17, HSPA8, ARHGEF7, POLDIP3, GTF2I, TUBA1C, TRIM39,
HSPA2, MKI67, HSPA5, HMCN1, TP53BP1, HSPA1B, EEF1A1, DDX5, ROCK2, PCBP2, TOP2A, RAPGEF2, TRIP13, PDLIM7, RAPGEF6, DDX39A, EIF4A2, COG2, HTRA3, PSPN, RUVBL1, PTBP2, YWHAE, HSP90AB1, HNRNPK,
DKK3, GIT1
